Cecr2
Mus musculus, miEAA, miRTarBase mature

microRNAs (7):
mmu-miR-466l-3p, mmu-miR-9-5p, mmu-miR-381-3p, mmu-miR-758-3p, mmu-miR-338-5p, mmu-miR-539-3p, mmu-miR-669f-3p
